Organism: Mus musculus
Source: miEAA, miRWalk GO mature

microRNAs (11):
mmu-let-7b-5p, mmu-miR-143-3p, mmu-miR-145a-5p, mmu-miR-149-5p, mmu-miR-150-5p, mmu-miR-17-5p, mmu-miR-30a-5p, mmu-miR-31-5p, mmu-miR-340-5p, mmu-miR-362-5p, mmu-miR-7b-5p

microRNA set: GO0050730 regulation of peptidyl tyrosine phosphorylation
